Organism: Homo sapiens
Source: miEAA, GO Annotations indirect mature

microRNAs (727):
hsa-miR-6778-5p, hsa-miR-6847-3p, hsa-miR-4787-3p, hsa-miR-3202, hsa-miR-4653-3p, hsa-miR-520f-3p, hsa-miR-192-5p, hsa-miR-3916, hsa-miR-6720-5p, hsa-miR-548b-5p, hsa-miR-302f, hsa-miR-548d-5p, hsa-miR-548am-3p, hsa-miR-146b-3p, hsa-miR-6849-3p, hsa-miR-937-5p, hsa-miR-196a-5p, hsa-miR-3940-3p, hsa-miR-219b-5p, hsa-miR-4455, hsa-miR-452-3p, hsa-miR-3926, hsa-miR-6749-3p, hsa-miR-302a-3p, hsa-miR-570-3p,
hsa-miR-3689c, hsa-miR-6866-3p, hsa-miR-19b-3p, hsa-miR-5010-3p, hsa-miR-3943, hsa-miR-6869-5p, hsa-miR-1287-3p, hsa-miR-6516-3p, hsa-miR-6516-5p, hsa-miR-3613-3p, hsa-miR-450b-5p, hsa-miR-26a-5p, hsa-miR-548bb-5p, hsa-miR-548ac, hsa-miR-548h-5p, hsa-miR-4524b-5p, hsa-miR-6881-3p, hsa-miR-320b, hsa-miR-146a-3p, hsa-miR-7161-5p, hsa-miR-6510-5p, hsa-miR-655-3p, hsa-miR-548d-3p, hsa-miR-4701-3p, hsa-miR-532-3p,
hsa-miR-1238-3p, hsa-miR-6892-3p, hsa-miR-3138, hsa-miR-4793-5p, hsa-miR-143-5p, hsa-miR-5008-5p, hsa-miR-27a-3p, hsa-miR-583, hsa-miR-3622b-5p, hsa-miR-4740-3p, hsa-miR-532-5p, hsa-miR-548s, hsa-miR-454-5p, hsa-miR-7106-5p, hsa-miR-555, hsa-miR-142-3p, hsa-miR-2681-5p, hsa-miR-3658, hsa-miR-3928-3p, hsa-miR-4496, hsa-miR-30b-5p, hsa-miR-4633-3p, hsa-miR-5187-3p, hsa-miR-152-3p, hsa-miR-493-3p,
hsa-miR-6876-5p, hsa-miR-3125, hsa-miR-548x-3p, hsa-miR-760, hsa-miR-3124-3p, hsa-miR-548aq-5p, hsa-miR-16-5p, hsa-miR-6742-3p, hsa-miR-4786-3p, hsa-miR-2116-3p, hsa-miR-3678-3p, hsa-miR-4708-3p, hsa-miR-1299, hsa-miR-3187-3p, hsa-miR-4470, hsa-miR-486-3p, hsa-miR-3922-5p, hsa-miR-3685, hsa-miR-101-3p, hsa-miR-208a-5p, hsa-miR-20b-5p, hsa-miR-1294, hsa-miR-507, hsa-miR-4653-5p, hsa-miR-29b-2-5p,
hsa-let-7a-5p, hsa-miR-424-5p, hsa-miR-147a, hsa-miR-615-3p, hsa-miR-548au-3p, hsa-miR-4742-3p, hsa-miR-6512-5p, hsa-miR-6128, hsa-miR-6825-5p, hsa-miR-7161-3p, hsa-miR-6778-3p, hsa-miR-486-5p, hsa-miR-3173-3p, hsa-let-7b-5p, hsa-miR-665, hsa-miR-6850-3p, hsa-miR-6862-3p, hsa-miR-3714, hsa-miR-616-5p, hsa-miR-7153-5p, hsa-miR-5695, hsa-miR-5680, hsa-miR-93-5p, hsa-miR-574-5p, hsa-miR-3185,
hsa-miR-4716-5p, hsa-miR-7976, hsa-miR-4478, hsa-miR-4684-5p, hsa-miR-1292-3p, hsa-miR-6858-3p, hsa-miR-4423-3p, hsa-miR-4452, hsa-miR-6760-5p, hsa-miR-4714-5p, hsa-miR-411-5p, hsa-miR-6793-3p, hsa-miR-3194-5p, hsa-miR-219b-3p, hsa-miR-7110-5p, hsa-miR-3978, hsa-miR-6864-3p, hsa-miR-92a-1-5p, hsa-miR-4273, hsa-miR-29b-3p, hsa-miR-1225-3p, hsa-miR-298, hsa-miR-6799-5p, hsa-miR-8071, hsa-miR-582-5p,
hsa-miR-2114-5p, hsa-miR-20b-3p, hsa-miR-4493, hsa-miR-1275, hsa-miR-6891-5p, hsa-miR-183-5p, hsa-miR-193b-3p, hsa-miR-6769b-3p, hsa-miR-6765-5p, hsa-miR-6867-5p, hsa-miR-516b-5p, hsa-miR-376a-2-5p, hsa-miR-410-3p, hsa-miR-6832-5p, hsa-miR-6515-5p, hsa-miR-651-3p, hsa-miR-374a-5p, hsa-miR-548ad-5p, hsa-miR-6890-5p, hsa-miR-548h-3p, hsa-miR-1273h-3p, hsa-miR-6783-5p, hsa-miR-3929, hsa-miR-623, hsa-miR-5004-5p,
hsa-miR-6514-3p, hsa-miR-376c-3p, hsa-miR-4691-5p, hsa-miR-548au-5p, hsa-miR-92b-3p, hsa-miR-4670-3p, hsa-miR-19a-3p, hsa-miR-193b-5p, hsa-miR-548i, hsa-miR-144-3p, hsa-miR-4516, hsa-miR-6799-3p, hsa-miR-1252-5p, hsa-miR-559, hsa-miR-146b-5p, hsa-miR-338-5p, hsa-miR-7854-3p, hsa-miR-548bb-3p, hsa-miR-34b-5p, hsa-miR-1468-3p, hsa-miR-30b-3p, hsa-miR-769-5p, hsa-miR-605-3p, hsa-miR-223-5p, hsa-miR-148b-3p,
hsa-miR-200b-3p, hsa-miR-6126, hsa-miR-648, hsa-miR-5197-3p, hsa-miR-3681-3p, hsa-miR-8485, hsa-miR-361-5p, hsa-miR-6129, hsa-miR-4731-3p, hsa-miR-612, hsa-miR-4722-5p, hsa-miR-4801, hsa-miR-5692a, hsa-miR-4795-3p, hsa-miR-6511a-5p, hsa-miR-6751-5p, hsa-miR-4633-5p, hsa-miR-7977, hsa-miR-6813-3p, hsa-miR-4763-3p, hsa-miR-6809-3p, hsa-miR-6729-3p, hsa-miR-129-5p, hsa-miR-548c-5p, hsa-miR-4793-3p,
hsa-miR-371a-5p, hsa-miR-5584-5p, hsa-miR-384, hsa-miR-6884-5p, hsa-miR-6746-5p, hsa-miR-6808-5p, hsa-miR-6839-3p, hsa-miR-1237-5p, hsa-miR-4795-5p, hsa-miR-495-5p, hsa-miR-6089, hsa-miR-548o-5p, hsa-miR-6780b-3p, hsa-miR-485-5p, hsa-miR-302c-3p, hsa-miR-34c-5p, hsa-miR-4720-3p, hsa-miR-5693, hsa-miR-1306-5p, hsa-miR-6797-5p, hsa-miR-4524b-3p, hsa-miR-4697-5p, hsa-miR-3153, hsa-miR-26b-5p, hsa-miR-3190-3p,
hsa-miR-708-5p, hsa-miR-25-3p, hsa-miR-668-5p, hsa-miR-519d-5p, hsa-miR-30e-5p, hsa-miR-6893-5p, hsa-miR-6133, hsa-miR-935, hsa-miR-335-5p, hsa-miR-1303, hsa-miR-550a-3-5p, hsa-miR-4762-3p, hsa-miR-548j-3p, hsa-miR-4635, hsa-miR-130b-3p, hsa-miR-766-3p, hsa-miR-5681a, hsa-miR-9500, hsa-miR-6860, hsa-miR-4797-5p, hsa-miR-505-3p, hsa-miR-449a, hsa-miR-208b-5p, hsa-miR-4520-3p, hsa-miR-95-3p,
hsa-miR-4537, hsa-miR-3183, hsa-miR-6730-5p, hsa-miR-3190-5p, hsa-miR-4524a-5p, hsa-miR-20a-5p, hsa-miR-4488, hsa-miR-3692-5p, hsa-miR-141-3p, hsa-miR-7843-3p, hsa-miR-15b-5p, hsa-miR-103a-2-5p, hsa-miR-431-5p, hsa-miR-372-5p, hsa-miR-548y, hsa-miR-409-3p, hsa-miR-4695-5p, hsa-miR-759, hsa-miR-548a-5p, hsa-miR-6501-3p, hsa-miR-1285-3p, hsa-miR-195-5p, hsa-miR-452-5p, hsa-miR-6130, hsa-miR-3149,
hsa-miR-548aq-3p, hsa-miR-4687-5p, hsa-miR-4522, hsa-miR-548u, hsa-miR-1247-3p, hsa-miR-27b-3p, hsa-miR-375-3p, hsa-miR-548c-3p, hsa-miR-6872-3p, hsa-miR-508-5p, hsa-miR-188-5p, hsa-miR-6804-5p, hsa-miR-5093, hsa-miR-8085, hsa-miR-6791-3p, hsa-miR-650, hsa-miR-887-5p, hsa-miR-3143, hsa-miR-8079, hsa-miR-130b-5p, hsa-miR-6512-3p, hsa-miR-197-3p, hsa-miR-122-3p, hsa-miR-7151-3p, hsa-miR-200a-3p,
hsa-miR-5197-5p, hsa-miR-155-3p, hsa-miR-519d-3p, hsa-miR-6851-5p, hsa-miR-4476, hsa-miR-30d-5p, hsa-miR-490-5p, hsa-miR-548as-5p, hsa-miR-3934-5p, hsa-miR-5007-5p, hsa-miR-28-5p, hsa-miR-4514, hsa-miR-5582-5p, hsa-miR-4448, hsa-miR-24-1-5p, hsa-miR-2278, hsa-miR-106a-3p, hsa-miR-596, hsa-miR-548ak, hsa-miR-6805-3p, hsa-miR-3667-3p, hsa-miR-4753-5p, hsa-miR-1283, hsa-miR-6841-3p, hsa-miR-29a-3p,
hsa-miR-4673, hsa-miR-6827-3p, hsa-miR-33a-3p, hsa-miR-6817-3p, hsa-miR-6781-5p, hsa-miR-548ay-5p, hsa-miR-18a-5p, hsa-miR-5703, hsa-miR-4780, hsa-miR-940, hsa-miR-3937, hsa-miR-6822-3p, hsa-miR-4794, hsa-miR-6893-3p, hsa-miR-6818-5p, hsa-miR-4427, hsa-miR-764, hsa-miR-6736-5p, hsa-miR-6885-3p, hsa-miR-6771-5p, hsa-miR-939-3p, hsa-miR-187-5p, hsa-miR-3170, hsa-miR-7-1-3p, hsa-miR-6883-5p,
hsa-miR-4775, hsa-miR-490-3p, hsa-miR-4533, hsa-miR-4665-5p, hsa-miR-1227-3p, hsa-miR-4323, hsa-miR-1976, hsa-miR-186-3p, hsa-miR-7110-3p, hsa-miR-1236-3p, hsa-miR-6077, hsa-miR-509-3p, hsa-miR-548ae-5p, hsa-miR-6836-5p, hsa-miR-4736, hsa-miR-4469, hsa-miR-548x-5p, hsa-miR-539-3p, hsa-miR-4528, hsa-miR-3622a-5p, hsa-miR-4435, hsa-miR-5588-3p, hsa-miR-1250-3p, hsa-miR-125a-3p, hsa-miR-4779,
hsa-miR-6785-5p, hsa-miR-6873-3p, hsa-miR-649, hsa-miR-6806-3p, hsa-miR-296-3p, hsa-miR-4735-5p, hsa-miR-370-3p, hsa-miR-497-5p, hsa-miR-6845-3p, hsa-miR-4510, hsa-miR-500a-3p, hsa-miR-1253, hsa-miR-3691-3p, hsa-miR-1260b, hsa-miR-8075, hsa-miR-7975, hsa-miR-4423-5p, hsa-miR-1245a, hsa-miR-5587-5p, hsa-let-7e-5p, hsa-miR-203b-3p, hsa-miR-6779-5p, hsa-miR-6499-5p, hsa-miR-542-3p, hsa-miR-6811-5p,
hsa-miR-4668-5p, hsa-miR-487a-3p, hsa-miR-320a-3p, hsa-miR-4680-3p, hsa-miR-148a-3p, hsa-miR-8057, hsa-miR-564, hsa-miR-134-5p, hsa-miR-4252, hsa-miR-3973, hsa-miR-93-3p, hsa-miR-7156-5p, hsa-miR-106b-5p, hsa-miR-548aj-3p, hsa-miR-548aj-5p, hsa-miR-3194-3p, hsa-miR-125b-5p, hsa-miR-6500-5p, hsa-miR-6499-3p, hsa-miR-4699-3p, hsa-miR-8073, hsa-miR-1207-5p, hsa-miR-7-5p, hsa-miR-4279, hsa-miR-3689a-3p,
hsa-miR-3689d, hsa-miR-2113, hsa-miR-7853-5p, hsa-miR-2276-5p, hsa-miR-515-5p, hsa-miR-4432, hsa-miR-3529-3p, hsa-miR-6866-5p, hsa-miR-24-2-5p, hsa-miR-550a-5p, hsa-miR-6771-3p, hsa-miR-657, hsa-miR-4733-5p, hsa-miR-5706, hsa-miR-6784-3p, hsa-miR-6515-3p, hsa-miR-548w, hsa-miR-4268, hsa-miR-449c-5p, hsa-miR-25-5p, hsa-miR-3689b-3p, hsa-miR-1272, hsa-miR-219a-2-3p, hsa-miR-502-5p, hsa-miR-629-5p,
hsa-miR-873-5p, hsa-miR-767-5p, hsa-miR-573, hsa-miR-518a-5p, hsa-miR-6811-3p, hsa-miR-6075, hsa-miR-6513-5p, hsa-miR-568, hsa-miR-4724-3p, hsa-miR-18a-3p, hsa-miR-186-5p, hsa-miR-4308, hsa-miR-433-5p, hsa-miR-6127, hsa-miR-5571-3p, hsa-miR-500b-3p, hsa-miR-548z, hsa-miR-6788-5p, hsa-miR-4504, hsa-miR-646, hsa-miR-301a-5p, hsa-miR-1273h-5p, hsa-miR-6752-5p, hsa-miR-874-3p, hsa-miR-548ar-5p,
hsa-miR-6836-3p, hsa-miR-548ap-5p, hsa-miR-214-5p, hsa-miR-4723-3p, hsa-miR-5189-5p, hsa-miR-519e-5p, hsa-miR-128-3p, hsa-miR-190a-3p, hsa-miR-5694, hsa-miR-590-3p, hsa-miR-552-3p, hsa-miR-3140-3p, hsa-miR-548ae-3p, hsa-miR-548g-5p, hsa-miR-3163, hsa-miR-580-5p, hsa-miR-221-5p, hsa-miR-224-5p, hsa-miR-4729, hsa-miR-9-5p, hsa-miR-589-5p, hsa-miR-451b, hsa-miR-6832-3p, hsa-miR-6720-3p, hsa-miR-1910-3p,
hsa-miR-136-3p, hsa-miR-1252-3p, hsa-miR-6772-3p, hsa-miR-33a-5p, hsa-miR-5691, hsa-miR-373-5p, hsa-miR-3187-5p, hsa-miR-483-3p, hsa-miR-33b-5p, hsa-miR-1249-5p, hsa-miR-1286, hsa-miR-3165, hsa-miR-6803-5p, hsa-miR-5702, hsa-miR-3189-3p, hsa-miR-6829-3p, hsa-miR-3122, hsa-miR-658, hsa-miR-548j-5p, hsa-miR-340-3p, hsa-miR-6835-5p, hsa-miR-1233-3p, hsa-miR-323a-3p, hsa-miR-7113-5p, hsa-miR-3672,
hsa-miR-32-3p, hsa-miR-3617-5p, hsa-miR-6722-3p, hsa-miR-17-5p, hsa-miR-3175, hsa-miR-7109-5p, hsa-miR-4692, hsa-miR-30a-5p, hsa-miR-4696, hsa-miR-342-3p, hsa-miR-6731-5p, hsa-miR-765, hsa-miR-4487, hsa-miR-4713-5p, hsa-miR-1271-3p, hsa-miR-299-5p, hsa-miR-610, hsa-miR-8069, hsa-miR-449b-5p, hsa-miR-371b-5p, hsa-miR-6754-5p, hsa-miR-6878-5p, hsa-miR-6767-3p, hsa-miR-6833-3p, hsa-miR-6806-5p,
hsa-miR-383-3p, hsa-miR-374b-5p, hsa-miR-1827, hsa-miR-1262, hsa-miR-3179, hsa-miR-3913-5p, hsa-miR-518c-5p, hsa-miR-924, hsa-miR-92a-3p, hsa-miR-6502-3p, hsa-miR-363-3p, hsa-miR-4728-5p, hsa-miR-548b-3p, hsa-miR-875-3p, hsa-miR-146a-5p, hsa-miR-3156-5p, hsa-miR-660-3p, hsa-miR-3616-5p, hsa-miR-24-3p, hsa-miR-4284, hsa-miR-4441, hsa-miR-6501-5p, hsa-miR-513a-5p, hsa-miR-3928-5p, hsa-miR-6880-5p,
hsa-miR-212-5p, hsa-miR-6780a-5p, hsa-miR-6756-5p, hsa-miR-33b-3p, hsa-miR-6871-3p, hsa-miR-4316, hsa-miR-670-3p, hsa-miR-301b-5p, hsa-miR-5699-5p, hsa-miR-652-5p, hsa-miR-1277-5p, hsa-miR-6855-5p, hsa-miR-6132, hsa-miR-3192-3p, hsa-miR-557, hsa-miR-34a-5p, hsa-miR-4786-5p, hsa-miR-543, hsa-miR-6739-5p, hsa-miR-3665, hsa-miR-3139, hsa-miR-4645-5p, hsa-miR-455-3p, hsa-miR-661, hsa-miR-7856-5p,
hsa-miR-98-5p, hsa-miR-6877-5p, hsa-miR-491-3p, hsa-miR-548ab, hsa-miR-6758-3p, hsa-miR-548am-5p, hsa-miR-6511b-5p, hsa-miR-4270, hsa-miR-6838-5p, hsa-miR-6733-5p, hsa-miR-7703, hsa-miR-153-5p, hsa-miR-664a-5p, hsa-miR-4437, hsa-miR-548ah-3p, hsa-miR-148a-5p, hsa-miR-3935, hsa-miR-3680-3p, hsa-miR-6848-5p, hsa-miR-6846-5p, hsa-miR-7158-3p, hsa-miR-877-3p, hsa-miR-4804-3p, hsa-miR-30c-1-3p, hsa-miR-5683,
hsa-miR-1233-5p, hsa-miR-32-5p, hsa-miR-335-3p, hsa-miR-3674, hsa-miR-488-3p, hsa-miR-548f-5p, hsa-miR-4782-5p, hsa-miR-149-3p, hsa-miR-4701-5p, hsa-miR-6859-5p, hsa-miR-641, hsa-miR-3612, hsa-miR-4768-3p, hsa-miR-642a-5p, hsa-miR-1287-5p, hsa-miR-891a-3p, hsa-miR-222-3p, hsa-miR-3921, hsa-miR-3184-3p, hsa-miR-548aw, hsa-miR-127-5p, hsa-miR-548as-3p, hsa-miR-1909-3p, hsa-miR-744-3p, hsa-miR-613,
hsa-miR-6842-5p, hsa-miR-194-3p, hsa-miR-877-5p, hsa-miR-503-5p, hsa-miR-150-5p, hsa-miR-5006-5p, hsa-miR-124-3p, hsa-miR-218-5p, hsa-miR-155-5p, hsa-miR-6769a-3p, hsa-miR-4755-3p, hsa-miR-369-3p, hsa-miR-6766-5p, hsa-miR-374c-5p, hsa-miR-6776-5p, hsa-miR-5586-3p, hsa-miR-30c-5p, hsa-miR-367-3p, hsa-miR-6840-3p, hsa-miR-30c-2-3p, hsa-miR-1-3p, hsa-miR-6792-3p, hsa-miR-4283, hsa-miR-1296-5p, hsa-miR-5696,
hsa-miR-3915, hsa-miR-3646, hsa-miR-29c-3p, hsa-miR-527, hsa-miR-5690, hsa-miR-5011-5p, hsa-miR-5582-3p, hsa-miR-15a-5p, hsa-miR-450a-1-3p, hsa-miR-588, hsa-miR-215-5p, hsa-miR-183-3p, hsa-miR-3135b, hsa-miR-3173-5p, hsa-miR-105-5p, hsa-miR-8064, hsa-miR-1909-5p, hsa-miR-216a-3p, hsa-miR-2682-5p, hsa-miR-4434, hsa-miR-5682, hsa-miR-4261, hsa-miR-1304-5p, hsa-miR-2117, hsa-miR-4768-5p,
hsa-miR-185-5p, hsa-miR-5193

microRNA set: protein secretion (GO:0009306)
